# Brain SNB-19 BTO:0003761 SNB19 NCI60

Organism: Homo sapiens
Source: Enrichr library ProteomicsDB 2020
Set type: proteins with high abundance in a cell line or tissue by mass spectrometry
Resource: https://www.proteomicsdb.org/

Genes (174):
ABI2, ACTN4, ADAT1, ADD2, AHDC1, AHSG, AKAP9, AKTIP, ANXA1, ARF4, ARHGAP39, ARL2BP, ARPC1A, BAG3, BARD1, BCOR, BICD1, BIRC5, CALD1, CALU, CAPS, CAST, CASZ1, CBX6, CD109,
CDC42EP3, CDH13, CENPU, CKS1B, CNN3, CNRIP1, CRIPT, CSPP1, CUEDC1, DLG5, DNAJA2, DPYSL3, DPYSL4, DST, DYNC2I2, DYNLT3, EFEMP1, EIF4A1, EIF5A2, EML1, ENAH, EPC1, EVI5, EVI5L, FAAP100,
FABP7, FAM120C, FBXO11, FCER1G, FHL2, FLNA, FOSL2, FTO, G3BP2, G6PD, GCLM, GDI1, GRB10, GTF2IRD1, HNRNPA1, HOMER3, HYCC1, IGFBP7, IQGAP3, IRAK1, ITGB8, KBTBD2, KDM6A, KIF20A, LARP6,
LATS1, LIMCH1, LMTK2, LRRK1, LYST, MANSC1, MAP1B, MARCKS, MCC, MED29, METAP2, MLLT11, MPLKIP, MSI2, MTCL2, MTPN, NCAPH2, NDEL1, NEFL, NES, NF2, NFIB, NFIC, NFIX, NQO1,
NRP2, OSBPL10, PALLD, PARK7, PDAP1, PDE1C, PDE4DIP, PDLIM3, PDLIM4, PEA15, PEG10, PHF12, PHF21A, PIN1, PKM, PLXNA2, PMM1, POLI, PPP1R14C, PRDX1, PRKAB2, PRKAG2, PTMA, PTOV1, RANBP6,
RAPH1, RASAL2, RBM3, REST, RGL2, RPL32, RUFY2, RUFY3, S100A6, SENP6, SH3RF1, SHB, SHCBP1, SHMT1, SNX14, SNX7, SORBS2, SPC24, SPC25, SREBF2, STARD13, STK17A, SYDE1, SYNM, TAB2,
TAGLN2, TANC1, TKT, TMSB4X, TNC, TNRC18, TNRC6C, TNS3, TP53, TPCN1, TRERF1, TRIM2, TTC21B, TXNRD1, UBE2H, UCHL1, USP40, VCAN, VIM, WDFY3, WDR45B, YWHAQ, ZBTB2, ZYG11B
